REEP2 (Homo sapiens): relations recorded in curated interaction databases

REEP2 interacts with ATP2A1 (BioGRID) [PMID 34079125]; ATP5PF (BioGRID) [PMID 33961781]; BNIP3 (IntAct/BioGRID) [PMID 32296183]; C2CD2L (IntAct/BioGRID) [PMID 32296183]; CAV3 (IntAct/BioGRID) [PMID 28514442, 33961781]; CKAP4 (BioGRID) [PMID 34079125]; CMTM5 (IntAct/BioGRID) [PMID 32296183]; COPE (BioGRID) [PMID 35271311]; CYP4F2 (IntAct/BioGRID) [PMID 32296183]; CYP4F22 (IntAct/BioGRID) [PMID 32296183]; DERL1 (BioGRID) [PMID 34079125]; DSG4 (IntAct/BioGRID) [PMID 28514442, 33961781]; EMD (BioGRID) [PMID 34079125]; ENDOD1 (BioGRID) [PMID 33961781]; H2BC9 (IntAct/BioGRID) [PMID 30021884]; HSD17B11 (BioGRID) [PMID 34079125]; ITGAM (IntAct/BioGRID) [PMID 32296183]; KCNIP2 (IntAct/BioGRID) [PMID 28514442, 33961781]; KCNIP4 (BioGRID) [PMID 33961781]; LMNB1 (BioGRID) [PMID 35271311]; LRRC59 (BioGRID) [PMID 34079125]; MAPT (IntAct) [PMID 35063084]; MED18 (BioGRID) [PMID 35271311]; MS4A1 (IntAct/BioGRID) [PMID 32296183]; MUL1 (IntAct/BioGRID) [PMID 32296183].
REEP2 interacts with NAT8 (IntAct/BioGRID) [PMID 32296183]; NUP50 (BioGRID) [PMID 35271311]; ORMDL3 (IntAct/BioGRID) [PMID 32296183]; OTULINL (BioGRID) [PMID 31056421]; RABAC1 (IntAct/BioGRID) [PMID 32296183]; RCBTB2 (BioGRID) [PMID 35271311]; REEP1 (IntAct/BioGRID) [PMID 28514442, 33961781]; REEP3 (BioGRID) [PMID 33961781]; REEP4 (BioGRID) [PMID 33961781, 35271311]; REEP5 (BioGRID) [PMID 34079125]; SCD (IntAct/BioGRID) [PMID 32296183]; SEC62 (BioGRID) [PMID 34079125]; SFT2D2 (IntAct/BioGRID) [PMID 32296183]; SLC16A4 (IntAct) [PMID 32296183]; SLC25A46 (IntAct/BioGRID) [PMID 32296183]; SSR1 (BioGRID) [PMID 34079125]; ST7 (BioGRID) [PMID 29395067]; SYNE3 (BioGRID) [PMID 34079125]; TCTN2 (IntAct/BioGRID) [PMID 26638075]; TCTN3 (IntAct/BioGRID) [PMID 26638075]; TMBIM6 (IntAct/BioGRID) [PMID 32296183]; TMEM120B (IntAct/BioGRID) [PMID 32296183]; TMEM169 (BioGRID) [PMID 33961781]; TMEM208 (IntAct/BioGRID) [PMID 32296183]; TMEM239 (IntAct/BioGRID) [PMID 32296183].
REEP2 interacts with TMEM31 (BioGRID) [PMID 32296183]; TMEM42 (IntAct/BioGRID) [PMID 32296183]; TMEM60 (IntAct/BioGRID) [PMID 32296183]; TMX2 (IntAct/BioGRID) [PMID 32296183]; TPR (BioGRID) [PMID 35271311]; TTPA (IntAct/BioGRID) [PMID 32296183]; YIF1A (IntAct/BioGRID) [PMID 32296183]; YWHAB (BioGRID) [PMID 35271311]; YWHAE (BioGRID) [PMID 35271311]; YWHAG (BioGRID) [PMID 35271311]; YWHAH (IntAct/BioGRID) [PMID 36931259]; YWHAZ (BioGRID) [PMID 35271311]; ZRANB1 (BioGRID) [PMID 35944360].